microRNA set: Marcks
Species: Mus musculus
Database: miEAA, NPInter mature

microRNAs (8):
mmu-miR-302c-3p, mmu-miR-186-3p, mmu-miR-1951, mmu-miR-302b-3p, mmu-miR-182-5p, mmu-miR-33-3p, mmu-miR-470-3p, mmu-miR-376c-3p
